GO term: sulfonate dioxygenase activity
Species: Candida albicans SC5314
Database: Gene Ontology annotations
Description: Catalysis of the reaction: sulfonate + 2-oxoglutarate + O2 = sulfite + aminoacetaldehyde + succinate + CO2.
Identifier: GO:0000907
Synonyms: sulfonate/alpha-ketoglutarate dioxygenase activity; sulphonate dioxygenase activity
Parent terms: is a 2-oxoglutarate-dependent dioxygenase activity
Aspect: molecular function
Evidence codes: IBA biological aspect of ancestor

Genes annotated directly (3):
- CAALFM_CR08310CA (uncharacterized protein): enables, IBA
- CAALFM_C111530CA (sulfonate dioxygenase): enables, IBA
- CAALFM_C302070CA (uncharacterized protein): enables, IBA
